regulation of mRNA stability (GO:0043488)
Caenorhabditis elegans, WormEnrichr library Coexpression Predicted GO Biological Process 2018

Set type: genes predicted for the term from their co-expression with genes already linked to it

Genes (158):
aat-5, abts-3, ace-2, acy-1, acy-3, adt-2, aex-3, apa-2, atgp-1, B0198.3, bar-1, blmp-1, bug-1, C24A8.6, camt-1, cdk-14, ceh-18, cfi-1, che-3, clip-1, cpna-1, cpna-5, cst-2, daf-12, deb-1,
dep-1, dgk-1, dlk-1, dre-1, dyc-1, dys-1, eef-1A.2, eff-1, egl-10, egl-13, egl-15, egl-19, egl-44, egl-8, eps-8, exc-5, exc-7, F21D12.3, F43B10.1, F54D1.6, fbxl-1, frm-3, fut-8, gap-1, gbb-1,
gid-2, gon-1, gpcp-1, grh-1, hda-4, hif-1, hlb-1, hlh-11, hlh-30, ist-1, jac-1, jph-1, kcc-2, kgb-1, kin-1, kin-2, kin-29, kin-36, klc-2, let-756, let-805, lgc-39, lin-14, lin-17, lin-18,
lin-2, lin-59, madd-2, madf-9, mca-2, mca-3, mgl-2, mlk-1, mrp-1, mrp-2, myo-3, myrf-1, ncr-1, nep-2, nhl-1, nhr-3, nhr-85, nkb-3, nlg-1, olrn-1, par-1, pat-12, pat-2, pde-4, pde-6,
pgp-10, plc-1, plx-2, pry-1, ptl-1, ptp-3, rbc-1, rig-6, rpl-11.2, rrc-1, saeg-1, sek-1, sem-4, set-30, shn-1, slo-1, sma-9, snf-3, soc-2, sup-37, syg-1, T04B8.5, tag-343, tax-6, tmc-1,
tom-1, tpa-1, tub-2, twk-8, uig-1, unc-10, unc-103, unc-112, unc-13, unc-14, unc-16, unc-2, unc-36, unc-43, unc-44, unc-49, unc-53, unc-64, unc-68, unc-70, unc-73, unc-79, unc-80, unc-82, unc-83,
unc-9, unc-96, vab-10, vab-19, vhp-1, ZC190.4, zfh-2, zoo-1
